# 2-oxoglutarate-dependent dioxygenase activity

Organism: Canis lupus familiaris
Source: Gene Ontology annotations
Aspect: molecular function
Evidence codes: IBA biological aspect of ancestor; IEA electronic annotation

Catalysis of the reaction: A + 2-oxoglutarate + O2 = B + succinate + CO2. This is an oxidation-reduction (redox) reaction in which hydrogen or electrons are transferred from 2-oxoglutarate and one other donor, and one atom of oxygen is incorporated into each donor.

Genes annotated directly (6):
- JMJD7 (jumonji domain containing 7): enables, IBA
- ALKBH4 (alkB homolog 4, lysine demethylase): enables, IBA; IEA
- JMJD4 (jumonji domain containing 4): enables, IBA; IEA
- P4HTM (prolyl 4-hydroxylase, transmembrane): enables, IBA; IEA
- HSPBAP1 (HSPB1 associated protein 1): enables, IBA
- ALKBH7 (alkB homolog 7): enables, IBA

Genes annotated directly: enables, IEA (30):
ALKBH5, PHYHD1, P3H3, EGLN1, ALKBH8, TET2, ALKBH6, OGFOD2, ALKBH2, EGLN3, OGFOD1, P3H2, ALKBH3, BBOX1, P3H1, KDM1A, P4HA1, RIOX1, TET3, PLOD2, EGLN2, TET1, KDM7A, PLOD1, P4HA3,
OGFOD3, PLOD3, ALKBH1, RIOX2, P4HA2

Further genes annotated to more specific terms (32):
- A0A8I3P8X6
- ASPH (aspartate beta-hydroxylase)
- FTO (FTO alpha-ketoglutarate dependent dioxygenase)
- HIF1AN (hypoxia inducible factor 1 subunit alpha inhibitor)
- HR (HR lysine demethylase and nuclear receptor corepressor)
- JMJD6 (jumonji domain containing 6, arginine demethylase and lysine hydroxylase)
- KDM2A (lysine demethylase 2A)
- KDM2B (lysine demethylase 2B)
- KDM3A (lysine demethylase 3A)
- KDM3B (lysine demethylase 3B)
- KDM4A (lysine demethylase 4A)
- KDM4B (lysine demethylase 4B)
- KDM4C (lysine demethylase 4C)
- KDM5A (lysine demethylase 5A)
- KDM5B (lysine demethylase 5B)
- KDM5C (lysine demethylase 5C)
- KDM5D (lysine (K)-specific demethylase 5D)
- KDM6A (lysine demethylase 6A)
- KDM6B (lysine demethylase 6B)
- KDM8 (lysine demethylase 8)
- METTL3 (methyltransferase 3, N6-adenosine-methyltransferase complex catalytic subunit)
- METTL4 (methyltransferase 4, N6-adenosine)
- P4HB (prolyl 4-hydroxylase subunit beta)
- PHF2 (PHD finger protein 2)
- PHF8 (PHD finger protein 8)
- PHYH
- RAD23A (RAD23 homolog A, nucleotide excision repair protein)
- RAD23B (RAD23 homolog B, nucleotide excision repair protein)
- RSBN1 (round spermatid basic protein 1)
- TMLHE (trimethyllysine hydroxylase, epsilon)
- TYW5 (tRNA-yW synthesizing protein 5)
- UTY (tetratricopeptide repeat protein)

Identifier: GO:0016706
Synonyms: 2-oxoglutarate dioxygenase activity; oxidoreductase activity, acting on paired donors, with incorporation or reduction of molecular oxygen, 2-oxoglutarate as one donor, and incorporation of one atom each of oxygen into both donors
Parent terms: is a oxidoreductase activity, acting on paired donors, with incorporation or reduction of molecular oxygen; is a dioxygenase activity
Child terms with annotated genes: gamma-butyrobetaine dioxygenase activity (1); procollagen-lysine 5-dioxygenase activity (3); peptidyl-proline dioxygenase activity (12); histone H3R2 demethylase activity (1); histone H4R3 demethylase activity (1); histone H3K4me/H3K4me2/H3K4me3 demethylase activity (5); oxidative RNA demethylase activity (8); broad specificity oxidative DNA demethylase activity (5); histone H4K20 demethylase activity (5); peptidyl-histidine dioxygenase activity (3); [protein]-asparagine 3-dioxygenase activity (1); phytanoyl-CoA dioxygenase activity (1); trimethyllysine dioxygenase activity (1); histone H3K36 demethylase activity (8); peptidyl-aspartic acid 3-dioxygenase activity (2); DNA 5-methylcytosine dioxygenase activity (3); peptidyl-lysine 5-dioxygenase activity (1); histone H3K27me2/H3K27me3 demethylase activity (4); tRNA(Phe) (7-(3-amino-3-carboxypropyl)wyosine37-C2)-hydroxylase activity (1); peptidyl-lysine 3-dioxygenase activity (1); peptidyl-arginine 3-dioxygenase activity (1); histone H3K9me/H3K9me2 demethylase activity (6); histone H3K9me2/H3K9me3 demethylase activity (5); DNA N6-methyladenine demethylase activity (1); 2-oxoglutarate-dependent tRNA 5-methylcytidine formyltransferase activity (1)
